microRNA set: RP11-145M9.4
Species: Homo sapiens
Database: miEAA, NPInter mature

microRNAs (27):
- hsa-miR-106a-3p
- hsa-miR-106b-3p
- hsa-miR-1306-3p
- hsa-miR-130a-3p
- hsa-miR-130b-3p
- hsa-miR-184
- hsa-miR-19b-1-5p
- hsa-miR-20b-3p
- hsa-miR-214-5p
- hsa-miR-216a-3p
- hsa-miR-22-3p
- hsa-miR-29a-5p
- hsa-miR-29b-2-5p
- hsa-miR-301a-3p
- hsa-miR-301b-3p
- hsa-miR-3666
- hsa-miR-370-3p
- hsa-miR-423-5p
- hsa-miR-4295
- hsa-miR-452-3p
- hsa-miR-454-3p
- hsa-miR-519d-3p
- hsa-miR-526b-3p
- hsa-miR-543
- hsa-miR-655-3p
- hsa-miR-7-2-3p
- hsa-miR-93-3p
